CERS1
Homo sapiens, miEAA, miRTarBase mature

microRNAs (41):
hsa-miR-1204, hsa-miR-1237-5p, hsa-miR-1268a, hsa-miR-1268b, hsa-miR-1343-3p, hsa-miR-185-3p, hsa-miR-196b-3p, hsa-miR-2277-3p, hsa-miR-328-5p, hsa-miR-3689d, hsa-miR-3918, hsa-miR-4471, hsa-miR-4488, hsa-miR-4508, hsa-miR-4632-3p, hsa-miR-4640-5p, hsa-miR-4697-5p, hsa-miR-4726-5p, hsa-miR-4743-5p, hsa-miR-505-5p, hsa-miR-6134, hsa-miR-637, hsa-miR-665, hsa-miR-6742-3p, hsa-miR-6783-3p,
hsa-miR-6784-5p, hsa-miR-6795-5p, hsa-miR-6829-5p, hsa-miR-6851-5p, hsa-miR-6852-5p, hsa-miR-6885-5p, hsa-miR-6887-5p, hsa-miR-6895-5p, hsa-miR-7109-5p, hsa-miR-7112-5p, hsa-miR-765, hsa-miR-8059, hsa-miR-885-3p, hsa-miR-92a-3p, hsa-miR-939-3p, hsa-miR-99a-5p
